Organism: Homo sapiens
Source: miEAA, miRWalk GO mature

microRNAs (19):
hsa-miR-615-3p, hsa-miR-92a-3p, hsa-miR-331-3p, hsa-miR-877-5p, hsa-miR-96-5p, hsa-miR-185-5p, hsa-let-7b-5p, hsa-miR-877-3p, hsa-miR-148b-3p, hsa-miR-26b-5p, hsa-miR-138-5p, hsa-miR-335-5p, hsa-miR-28-5p, hsa-miR-34a-5p, hsa-miR-7-5p, hsa-miR-29a-3p, hsa-miR-324-5p, hsa-miR-155-5p, hsa-miR-223-3p

microRNA set: GO0010886 positive regulation of cholesterol storage
